Organism: Homo sapiens
Source: Harmonizome dataset GO Molecular Function Annotations 2025
Set type: molecular function
Association: gene-molecular function associations from curated gene annotations
Measurement: association by literature curation

Genes (7):
HM13, SPPL2B, SPPL2C, PSEN1, SPPL3, SPPL2A, PSEN2

Gene list: aspartic endopeptidase activity, intramembrane cleaving
Catalysis of the hydrolysis of nonterminal peptide bonds in a polypeptide chain, occurring within a membrane. (Gene Ontology, GO_0042500)
Link: http://amigo.geneontology.org/amigo/term/GO:0042500
